# decreased mRNA splicing, via spliceosome

Organism: Schizosaccharomyces pombe
Source: PomBase single-locus phenotype annotations

A cellular process phenotype in which the occurrence of mRNA splicing via the spliceosome is decreased.

Genes whose perturbation gives this phenotype (48):
- aar2 (U5 snRNP-associated protein Aar2): aar2delta (deletion, Western blot assay) PMID:36095128
- bpb1 (zinc finger-splicing factor Bpb1): bpb1-2A (amino_acid_mutation, Not assayed or wild type, Other) PMID:26167880
- cay1 (cactin): cay1delta (deletion, Western blot assay) PMID:36095128; cay1delta (deletion, Other) PMID:25398909
- cdc28 (ATP-dependent RNA helicase Cdc28): cdc28-P8 (unknown, Not assayed or wild type, gel electrophoresis) PMID:8862522; prp8-1 (unknown, Not assayed or wild type, gel electrophoresis) PMID:9003295; prp8-1 (unknown, Not assayed or wild type, gel electrophoresis) PMID:11350031; 1 more
- cdc5 (splicing factor Cdc5): cdc5+ (wild_type, Knockdown, gel electrophoresis) PMID:10409726
- crp79 (poly(A)-binding protein Crp79): meu5-E33 (nucleotide_mutation, Not assayed or wild type, gel electrophoresis) PMID:33202882
- cwf10 (GTPase Cwf10): cwf10-NTE (partial_amino_acid_deletion, Not assayed or wild type, cell growth assay) PMID:24014766; cwf10-2-23delta (partial_amino_acid_deletion, Not assayed or wild type, cell growth assay) PMID:24014766
- cwf11 (protein Cwf11): cwf11delta (deletion, Western blot assay) PMID:36095128
- cwf12 (protein Cwf12): cwf12delta (deletion, Western blot assay) PMID:36095128
- cwf15 (protein Cwf15): cwf15-32 (unknown, Not assayed or wild type, gel electrophoresis) PMID:29162938
- cwf19 (protein Cwf19): cwf19delta (deletion, Western blot assay) PMID:36095128
- cwf2 (active spliceosome conformation promoter Cwf2): prp3-5 (unknown, Not assayed or wild type, gel electrophoresis) PMID:9003295; prp3-3 (unknown, Not assayed or wild type, gel electrophoresis) PMID:9003295; prp3-4 (unknown, Not assayed or wild type, gel electrophoresis) PMID:9003295
- cyp1 (cyclophilin family peptidyl-prolyl cis-trans isomerase Cyp1): cyp1delta (deletion, Western blot assay) PMID:36095128
- dre4 (splicing-associated factor Dre4): dre4delta (deletion, Western blot assay) PMID:36095128
- dsk1 (SR protein-specific kinase Dsk1): dsk1delta (deletion, Substance quantification) PMID:12565823; dsk1-as (unknown, Not assayed or wild type, Other) PMID:26167880
- gem8 (protein gem8): gem8+ (wild_type, Knockdown, gel electrophoresis) PMID:33754639
- mnh1 (protein mago nashi): mnh1delta (deletion, Western blot assay) PMID:36095128
- mpn1 (3'-5'-RNA exonuclease Mpn1): mpn1delta (deletion, transcript expression level) PMID:23022480
- nrl1 (NRDE-2 family protein): nrl1-S86A,S112A,S122A,S131A (amino_acid_mutation, Not assayed or wild type, quantitative PCR) PMID:34209806; nrl1-S86A,S112A,S122A,S131A,S970A (amino_acid_mutation, Not assayed or wild type, quantitative PCR) PMID:34209806; nrl1-S86A,S112A (amino_acid_mutation, Not assayed or wild type, quantitative PCR) PMID:34209806; 1 more
- pac1 (double-strand-specific ribonuclease Pac1): pac1-A342T (amino_acid_mutation, Not assayed or wild type, transcript expression level) PMID:2406130
- prp1 (U4/U6-U5 snRNP complex subunit Prp1): prp1-4 (amino_acid_mutation, Not assayed or wild type, gel electrophoresis) PMID:9003295
- prp10 (U2 snRNP-associated protein SF3B1): prp10-1 (amino_acid_mutation, Not assayed or wild type, gel electrophoresis) PMID:9003295; prp10-1 (amino_acid_mutation, Not assayed or wild type, cell growth assay) PMID:32168916
- prp11 (ATP-dependent RNA helicase Prp11): prp11-1 (unknown, Not assayed or wild type, gel electrophoresis) PMID:9003295; prp11-1 (unknown, Not assayed or wild type, gel electrophoresis) PMID:11350031
- prp12 (U2 snRNP-associated protein): prp12-1 (nucleotide_mutation, Not assayed or wild type, gel electrophoresis) PMID:9003295; prp12-1 (nucleotide_mutation, Not assayed or wild type, gel electrophoresis) PMID:11350031
- prp16 (ATP-dependent RNA helicase Prp16): prp16-1 (unknown, Not assayed or wild type, gel electrophoresis) PMID:9003295; prp16-2 (partial_amino_acid_deletion, Not assayed or wild type, gel electrophoresis) PMID:9003295; prp16-2 (partial_amino_acid_deletion, Not assayed or wild type, gel electrophoresis) PMID:28231281; 2 more
- prp17 (Prp19 complex WD repeat protein Prp17): prp17delta (deletion, Western blot assay) PMID:36095128
- prp2 (U2 small nuclear RNA auxiliary factor small subunit, U2AF-59): prp2-2 (amino_acid_mutation, Not assayed or wild type, gel electrophoresis) PMID:9003295; prp2-2 (amino_acid_mutation, Not assayed or wild type, gel electrophoresis) PMID:8862522; prp2-9 (amino_acid_mutation, Not assayed or wild type, gel electrophoresis) PMID:9917066; 4 more
- prp22 (ATP-dependent RNA helicase, spliceosomal Prp22): prp22-S663A (amino_acid_mutation, Not assayed or wild type, quantitative PCR) PMID:30810475
- prp3 (U4/U5/U6 small nuclear ribonucleoprotein complex subunit Prp3): prp3-2 (unknown, Not assayed or wild type, transcript expression level) PMID:9745017
- prp31 (U4/U6-U5 snRNP complex subunit Prp31): prp31-E1 (unknown, Not assayed or wild type, gel electrophoresis) PMID:10871341
- prp4 (serine/threonine protein kinase Prp4): prp4-as (amino_acid_mutation, Not assayed or wild type, Other) PMID:26167880; prp4-73 (amino_acid_mutation, Not assayed or wild type, gel electrophoresis) PMID:11252721; prp4-K188I (amino_acid_mutation, Overexpression, gel electrophoresis) PMID:11252721; 2 more
- prp5 (Prp19 complex WD repeat protein Prp5): prp5-1 (unknown, Not assayed or wild type, transcript expression level) PMID:9745017
- pwi1 (splicing coactivator Pwi1): pwi1delta (deletion, Western blot assay) PMID:36095128
- rbm10 (RNA-binding protein): rbm10+ (wild_type, Overexpression, transcript expression level) PMID:33468217
- rna14 (cleavage and polyadenylation specificity factor complex subunit Rna14): rna14-A394E (amino_acid_mutation, Not assayed or wild type, gel electrophoresis) PMID:30076928
- saf1 (splicing-associated factor Saf1): saf1delta (deletion, Western blot assay) PMID:36095128
- saf5 (protein saf5): saf5delta (deletion, Western blot assay) PMID:36095128; saf5delta (deletion, transcript expression level) PMID:24298023
- sde2 (splicing regulator Sde2): sde2delta (deletion, Western blot assay) PMID:36095128
- smn1 (SMN complex subunit Smn1/Gem1): tdSMN (fusion_or_chimera, Not assayed or wild type, gel electrophoresis) PMID:31927482
- snu1 (ncRNA): snu1-U3C (nucleotide_mutation, Not assayed or wild type, gel electrophoresis) PMID:8665408; snu1-A1C (nucleotide_mutation, Not assayed or wild type, gel electrophoresis) PMID:8665408; snu1-A1G (nucleotide_mutation, Not assayed or wild type, gel electrophoresis) PMID:8665408
- snu4 (ncRNA): prp13-1 (nucleotide_mutation, Not assayed or wild type, gel electrophoresis) PMID:9003295; prp13-1 (nucleotide_mutation, Not assayed or wild type, gel electrophoresis) PMID:28231281
- spo14 (GDP/GTP exchange factor Spo14): spo14-B221 (nucleotide_mutation, Not assayed or wild type, gel electrophoresis) PMID:12631727
- swc5 (Swr1 complex subunit Swc5): swc5delta (deletion, transcript expression level) PMID:28446597
- swr1 (Swr1 complex histone chaperone module subunit, SNF2 family ATP-dependent chromatin remodeller Swr1): swr1delta (deletion, transcript expression level) PMID:28446597
- tls1 (splicing factor Tls1): tls1delta (deletion, Western blot assay) PMID:36095128; tls1delta (deletion, quantitative PCR) PMID:25245948
- uaf2 (U2 auxiliary factor small subunit Uaf2): uaf2+ (wild_type, Knockdown, gel electrophoresis) PMID:15121844
- uap2 (U2 snRNP-associated protein Uap2): uap2-DAmP (fusion_or_chimera, Overexpression, transcript expression level) PMID:28446597
- wdr83 (WD repeat-containing protein): wdr83delta (deletion, Western blot assay) PMID:36095128

Further genes annotated to more specific terms (15):
- bmc1 (Bin3 family regulator)
- ctr1 (protein ctr1)
- gih35 (ATP-dependent RNA helicase)
- gpl1 (Gpl1-Gih35-Wdr83 complex RNA-binding subunit)
- hub1 (ubiquitin-like protein modifier Hub1)
- mtl1 (exosome RNA helicase subunit Mtl1)
- pht1 (histone H2A.Z-like protein Pht1)
- red1 (protein Red1)
- rrp6 (exosome 3'-5' exoribonuclease subunit Rrp6)
- rtf2 (DNA replication termination factor Rtf2)
- slu7 (splicing factor Slu7)
- SPOM_SPAC1705.02 (uncharacterized protein)
- SPOM_SPAC30D11.14C (RNA-binding protein)
- tom70 (TOM complex subunit Tom70)
- wbp4 (WW domain-binding protein 4)

Identifier: FYPO:0003029
Synonyms: decreased mRNA splicing, via spliceosome during vegetative growth; decreased nuclear mRNA splicing, via spliceosome; reduced mRNA splicing, via spliceosome
Parent terms: is a abnormal mRNA splicing, via spliceosome; is a decreased RNA splicing, via splicosome
Child terms with annotated genes: decreased mRNA splicing, via spliceosome, intron-specific (29)
